# acute megakaryocytic leukemia

Organism: Homo sapiens
Source: Alliance of Genome Resources disease annotations
Evidence codes: IAGP association of genotype and phenotype; IEP expression pattern; IMP mutant phenotype

An acute myeloid leukemia that derives from blood-forming tissue in which megakaryocytes proliferate in the bone marrow and circulate in the blood in large numbers.

Associated genes (7):
- PRAME (PRAME nuclear receptor transcriptional regulator): marker, IEP PMID:15180862
- SNCB (synuclein beta): marker, IEP PMID:21264917
- MRTFA (myocardin related transcription factor A): implicated, IAGP PMID:11431691
- GFI1B (growth factor independent 1B transcriptional repressor): marker, IEP PMID:17156408
- EZH2 (enhancer of zeste 2 polycomb repressive complex 2 subunit): implicated, IAGP PMID:24056718
- JAK3 (Janus kinase 3): implicated, IMP PMID:16843266
- ABCG2 (ATP binding cassette subfamily G member 2 (JR blood group)): marker, IEP PMID:21640380

Further genes annotated to more specific terms (1):
GATA1

Identifier: DOID:8761
Synonyms: acute megakaryoblastic leukaemia, FAB M7; acute megakaryoblastic leukemia; acute megakaryoblastic leukemia, FAB M7; acute megakaryoblastic leukemias; Acute Megakaryocytic Leukemias; acute myeloid leukemia, M7
Parent terms: is a acute myeloid leukemia
Child terms with annotated genes: myeloid leukemia associated with Down Syndrome (1)
